MPC1L (Homo sapiens): relations recorded in curated interaction databases

MPC1L interacts with MPC2 (IntAct) [PMID 35278701].
MPC1L is in a complex with MPC2 (IntAct) [PMID 14681455, 27317664, 35278701].